Organism: Homo sapiens
Source: Enrichr library PFOCR Pathways 2023
Set type: genes read from a pathway figure of a published paper
Resource: https://pfocr.wikipathways.org/

Genes (92):
ADCY10, AKT1, AKT1S1, ATG13, BNIP3, BRAF, CALM1, CALM2, CAMKK2, CDKN1B, CRABP2, CREBBP, DDIT4, DEPTOR, DVL2, EEF2, EEF2K, EGLN1, EIF4A1, EIF4B, EIF4E, EIF4EBP1, EP300, FKBP1A, FKBP8,
FOXO3, FZD1, GRB2, GSK3B, HIF1A, HRAS, INSR, IRS1, KEAP1, LPIN1, MAP2K1, MAPK1, MAPKAP1, MDM2, MLST8, MTOR, NAMPT, NDRG1, NF1, NFE2L2, NFKBIA, PARG, PARP1, PDCD4, PDE4B,
PDPK1, PIK3CA, PLA2G2A, PLCB1, PLCE1, PML, PPARG, PPARGC1A, PPIA, PPP1CA, PPP2R1A, PRKAG1, PRKCA, PRR5, PRXL2B, PTEN, PTGER1, PTGES, PTGFR, PXN, RAC1, RAP1A, RAPGEF3, RB1CC1, RHEB,
RHOA, RICTOR, RPS6KA1, RPTOR, RYR2, SIRT1, SIRT6, SOS1, SREBF1, STRADA, TNFRSF1A, TP53, TSC1, TSC2, ULK1, URI1, YWHAZ

Gene set: PMC6879499 F3
Study: PMC6879499
